GO term: neuroblast migration
Species: Homo sapiens
Database: Gene Ontology annotations
Description: The orderly movement of a neuroblast from one site to another, often during the development of a multicellular organism or multicellular structure. A neuroblast is any cell that will divide and give rise to a neuron.
Identifier: GO:0097402
Parent terms: is a cell migration
Aspect: biological process
Evidence codes: IEA electronic annotation; ISS sequence or structural similarity

Genes annotated directly (1):
- SIX3 (SIX homeobox 3): involved in, ISS; IEA
